# cellular response to camptothecin

Organism: Macaca mulatta
Source: Gene Ontology annotations
Aspect: biological process
Evidence codes: IEA electronic annotation

Any process that results in a change in state or activity of a cell (in terms of movement, secretion, enzyme production, gene expression, etc.) as a result of a camptothecin stimulus.

Genes annotated directly (3):
- SPIDR (scaffold protein involved in DNA repair): involved in, IEA
- BLM (BLM RecQ like helicase): involved in, IEA
- RAD51 (RAD51 recombinase): involved in, IEA

Identifier: GO:0072757
Synonyms: cellular response to CPT
Parent terms: is a cellular response to alkaloid; is a cellular response to alcohol; is a response to camptothecin
